classic congenital lipoid adrenal hyperplasia due to STAR deficency
Homo sapiens, GenCC gene-disease validity submissions

Identifier: MONDO:0017972

Genes (1):
- STAR (steroidogenic acute regulatory protein): supportive (autosomal recessive, Orphanet) PMID:20444910
